Immature neurons
Mus musculus, PanglaoDB

Organ: Brain
Germ layer: Ectoderm

Canonical markers (37):
Pomc, Epha3, Ntrk1, Rax, Icam5, Cux2, Fezf2, Syn1, Tbr1, Hivep2, Bcl2, Notch1, Neurod1, Foxd2, Robo1, Notch3, Rbfox3, Slc1a1, Cul5, Nes, Ntrk3, Yy2, Neurog2, Lhx6, Pclo,
Slc6a5, Prox1, Creb1, Rnd2, Sox5, Sstr2, Stim2, Slc12a5, Nf1, Fut9, Ascl1, Pax6

Other markers (1):
Epha7
